Set: Pitt-Hopkins-like syndrome ORPHA:221150
Species: Homo sapiens
Database: Enrichr library Orphanet Augmented 2021
Set type: genes associated with a disease
Resource: http://www.orphadata.org/

Genes (100):
ACTL6B ADCY2 ADCYAP1R1 ADGRA1 ADGRB3 AMER2 AP3B2 ASTN1 ASXL3 ATCAY ATP1B2 B3GAT1 CA10 CACNA1B CADM2 CADPS CCDC177 CELF3 CELF4 CLVS2 CNTN2 CNTNAP2 CNTNAP5 CPLX2 CSRNP3
CTNNA2 CTNND2 DCX ELAVL3 ELAVL4 ERC2 FAT3 FRRS1L FUT9 GABRA1 GABRB2 GABRB3 GABRG2 GAD2 GALNT17 GAP43 GDAP1L1 GPM6B GRIA2 GRIA4 GRID2 GRIK3 GRM3 IGSF21 KCNJ9
KCNQ2 KIF1A KIF5C LHFPL4 LRRC3B LRRC55 LRRTM1 LRRTM3 LSAMP MAGI2 MMD2 NCAN NOL4 NRXN1 NSG2 NXPH1 OLFM3 OPCML PAK3 PAK5 PCDH8 PTPN5 PTPRZ1 RAB3C RBFOX1
RIT2 SCG3 SEZ6L SHISA6 SLC17A6 SLC35F1 SLITRK1 SLITRK3 SNAP91 SRRM4 ST8SIA3 STMN2 STMN4 SYNPR SYT4 TCEAL5 TMEM132B TMEM151B TMEM179 TMEM196 UNC5D UNC79 VSTM2A WSCD2 ZDHHC22
